Organism: Homo sapiens
Source: ChEA3 tissue library, all tissues
Content: genes co-expressed with the factor in samples of this tissue

Co-expressed genes (300):
ILF3 RCC2 TRIM28 TCF3 CBX2 PRRC2A RCOR2 CAD POLE EHMT2 SYNGAP1 KHSRP ACIN1 ATXN2L SMARCD1 ZMYM3 EEF2 HCFC1 MDC1 STRN4 ARID3B DAZAP1 PKD1P6 RAVER2 VARS1
SYMPK PRR12 NSD2 PTBP1 ZBTB12 FBXL19 LIN28A PRRC2B MTA1 CPSF1 CIZ1 POU5F1 WASH5P ABL1 TEAD2 TONSL LMNB2 CHD4 DDX11 FBN3 SMARCA4 HNRNPL PLCG1 SRRM2 PBX2
ARID1A CHAF1A SREBF2 SMARCC1 TUBB INTS1 GCN1 HNRNPUL1 SRCAP SNRNP200 HNRNPA1 CARM1 INCENP SPINDOC ATXN3 PODXL PTPRS EHMT1 RP11-958N24.1 URB1 TBCD NACC1 TRAF4 SFPQ UBR4
SEPHS1 IGF2BP3 PKD1P1 FUS BCR EPHB4 SF3A2 CPXM1 KIFC1 POM121 CEP85 PLCXD1 PHC1 EP400 PTK7 NCOR2 CSNK1E PRMT1 NONO CCAR2 ZC3H7B FGFR1 LRRK1 SMG5 PYCR1
ZSCAN10 TRIM71 CBS PFAS CARMIL3 PELP1 SMPD4 HNRNPA3 KDM5C GTF2I NEMP1 PHC1P1 BAG6 DBN1 POLD1 HMGA1 SLC25A29 YLPM1 EEF1G HDC CPSF7 IGF2BP1 RTEL1 KDM2B GANAB
SSRP1 SCRIB DVL3 ZNF609 ARHGAP33 SF3B3 JARID2 CIC EIF3B U2AF2 HDGF SALL2 MTCL2 KDM1A MDN1 LMNB1 KIF26A DOT1L CDAN1 HNRNPA0 CHTF18 PDCD11 ERF LRRN1 FSCN1
SF1 BAHCC1 CECR2 LDB1 TEAD4 RFWD3 SUGP2 SOX13 MCM4 LENG8 CLDN6 CHERP ASXL1 CAPRIN1 FOXM1 SETD1A DDX51 CCDC85C NUP205 TOMM20 TRRAP CDH24 MCM2 GATAD2A PABPC1
DDB1 POLRMT MYO19 SLC7A3 ARFGAP1 MAVS SAMD4B EPN1 HERC2 VN1R110P IGF2BP2 ZNF445 RP11-1212A22.1 PKN1 ATAD3B HIRA DCAF15 SEMA4C PRKCSH PARP1 WDR6 AGO2 TBC1D16 DNMT3B RAVER1
XPO1 BAZ2A DCHS1 IPO5 GSE1 SND1 YEATS2 CABIN1 NT5DC2 FZD7 NOC2L FXR1 HIC2 PRPF8 RP11-55K22.2 PLXNA1 DVL2 ATN1 WDR90 NPLOC4 UCN MAZ NCAPD2 TIMELESS CDC25A
EIF3C TKT ZNF687 TNRC18 VRTN STK25 JRK SMO HDAC7 UBR5 KPNB1 ANKS6 LONP1 AARS1 XAB2 TTF2 HUWE1 LIG1 CLC ZKSCAN8 PTMS SPIN4 RP11-22B23.2 EPHA1 TRAF7
WDR62 FBRSL1 ADAMTS7 VANGL2 TPTEP1 EXTL3 INPPL1 GTPBP1 ABCC1 CNOT3 PRKDC STARD9 NUP210 MAML1 LLGL1 FAM53C REXO1 GTF3C1 AKAP8L PSIP1 RNF44 MTOR PI4KAP2 TTLL4 ADGRL1
PLEKHG4B UBE2S BEND4 RAC3 GIGYF1 PPRC1 THOP1 SIN3B CTB-50L17.10 SELENON TCOF1 PATZ1 SOX12 LAPTM4B UBQLN4 CYP2S1 HNRNPAB C13orf42 SLC16A1 MCM5 BTBD2 NUP188 ESPL1 TCF7L1 FADS2

Transcription factor: ZNF496 (zinc finger protein 496)
